Gene list: Progenitor 1 1 Thion Et Al. 2018
Species: Homo sapiens
Database: Enrichr library MAGNET 2023
Set type: genes differentially expressed in disease samples or models against controls
Resource: https://magnet-winterlab.herokuapp.com/

Genes (896):
A2M, AARS2, AASDHPPT, AASS, ABCA13, ABCA6, ABCA7, ABCF3, ABHD14A, ABTB3, ACADS, ACADSB, ACAN, ACE, ACOX2, ACTA2, ACTB, ACTN3, ACTR6, ACTR8, ADAM23, ADAM8, ADAMTS10, ADPGK, AFF1,
AFP, AGAP2, AGXT2, AIFM2, AIG1, AJAP1, AKAP1, AKAP3, AKT1S1, ALDH1A2, ALDOB, ALG3, ALG9, ALKBH3, ALOXE3, ALPK2, ALX3, AMBP, AMHR2, AMN, AMPD1, AMPH, ANAPC1, ANKAR, ANKLE1,
ANKRD2, ANKRD40, ANKRD60, ANKRD7, ANO9, AOC2, AOX1, AP1M2, AP2A1, AP5M1, APBB1IP, APOA1, APOA2, APOA4, APOF, APOM, AQP3, ARAP1, AREG, ARFGAP1, ARG2, ARHGAP10, ARHGAP8, ARID1B, ARID5B,
ARMC9, ARNT, ARPP21, ARR3, ART5, ASH1L, ASPSCR1, ASS1, ATG9A, ATP1A4, ATP6V1G2, ATRN, ATXN2L, ATXN7L3, B3GNT9, BAAT, BAIAP3, BANK1, BATF3, BCAP31, BCAT1, BCL2, BCL2L1, BCL2L11, BCL9L,
BEX1, BGLAP, BHLHE41, BHMT2, BIRC6, BLOC1S3, BMPR1B, BRCA2, BRD4, BRICD5, BRINP3, BSCL2, BSN, BTRC, BYSL, C3AR1, CACNB3, CAGE1, CAMKV, CAMSAP3, CAPN5, CAPN8, CAPSL, CBFA2T2, CBY1,
CCDC13, CCDC171, CCDC177, CCDC59, CCDC97, CCND3, CCR3, CCR7, CCS, CD27, CDC26, CDC42EP5, CDCP1, CDKN2AIP, CDSN, CEBPZOS, CEP350, CERS5, CFAP221, CGA, CGN, CGNL1, CHCHD10, CHD5, CHMP1A,
CHMP2A, CHP1, CHPF, CHTF8, CIDEA, CIRBP, CITED4, CKMT2, CLDN1, CLDN2, CLDN6, CLEC3A, CLEC4F, CLEC7A, CNIH4, CNNM1, CNOT2, CNOT3, CNTRL, COL11A1, COL4A5, COL5A3, CPN1, CPXM1, CREB1,
CREB3L3, CRISPLD1, CRTC1, CRYGB, CRYGD, CSMD1, CSN1S2BP, CSN2, CSNK1G1, CSNK2A1, CST9, CTDNEP1, CTNNA2, CTSW, CUBN, CUX2, CWH43, CYB5R3, CYP11B1, DAB1, DAPK3, DDC, DDIT3, DDX17, DET1,
DHDH, DHX32, DIS3L2, DIXDC1, DLGAP1, DNAI7, DNAJB3P, DNTT, DNTTIP2, DOCK11, DOCK3, DRC2, DSCAM, DSG4, DST, DUOX1, DUOXA1, DUS2, DUS3L, DUSP10, DUSP29, DUSP3, DUSP9, DVL2, DYSF,
EDEM1, EDN2, EFHD2, EGLN3, EHD2, EHMT2, ELF4, EME1, EML5, ENDOG, EP300, EPHX4, EPN1, EPPIN, EPS8L2, EPYC, ERI1, ESPL1, ESRRA, ETNK1, ETNPPL, ETS1, EXOC3L1, EXOSC10, EXT2,
F13B, F2RL2, FAM162B, FAM184B, FANCE, FARP1, FASTK, FBLN1, FBXL15, FBXL18, FBXL2, FBXL6, FBXO24, FCRL5, FERMT2, FGA, FGF2, FGF6, FIZ1, FMNL1, FOSL2, FOXA1, FOXA3, FOXB2, FOXF2,
FOXI3, FRMD3, FRMD6, FURIN, FUT1, FUT7, FZD8, G3BP2, GABARAPL1, GABRD, GABRG1, GAL3ST3, GAS2L2, GATA1, GCFC2, GDPD2, GFI1B, GFRA1, GGA1, GIPC3, GIT1, GJB2, GJD3, GLE1, GLIS3,
GLMN, GLP1R, GLRX2, GLS2, GLTPD2, GOLGA7, GPD1, GPR149, GPR156, GPR6, GSTT1, GTF2H5, GTPBP1, GTPBP6, GTSF1, GUCY2F, GUF1, HAAO, HABP2, HAGHL, HAPLN1, HCLS1, HDAC6, HEATR5A, HECTD2,
HEMGN, HESX1, HIC1, HIGD1A, HIPK1, HIPK3, HIPK4, HKDC1, HNRNPA2B1, HOOK1, HOOK2, HOXA10, HOXC8, HOXD10, HPD, HPN, HPS1, HPS5, HPSE2, HSD11B2, HSPA1L, HTRA2, ICAM4, ICAM5, IFRD1,
IGFBP6, IHH, IL4R, INO80, INO80B, INO80E, INVS, IRAG2, IRF3, IRF8, ITFG2, ITGA3, ITGA5, ITGB2, ITGB4, ITIH2, ITIH3, ITPKA, ITPKB, JPH2, JSRP1, KAT2A, KCNC2, KCND3, KCNH3,
KCNH5, KCNIP2, KCNK6, KCNK7, KCNQ3, KCNT1, KCNT2, KDM6B, KIF2A, KIFC3, KLC2, KLF1, KLF9, KLRG1, KLRG2, KMT2D, KRT15, KRT18, KRT20, KRT80, KRTAP19-1, L3HYPDH, LAMA1, LAMA4, LAP3,
LAT, LATS1, LCA5, LCLAT1, LCTL, LDHC, LENG8, LFNG, LGALS2, LIFR, LIPI, LMF2, LPAR1, LPIN3, LRCOL1, LRP2, LRP8, LRRC10B, LRRC17, LRRK1, LRRK2, LTBP3, LURAP1L, LYRM2, LZTS3,
MACC1, MAD2L2, MAGEA3, MAGEH1, MAGT1, MAMDC4, MAP2K7, MAP7D1, MARK2, MARVELD3, MASP2, MAST2, MBP, MCAT, MDH1, MDN1, MED12L, MED24, MEOX1, MEP1A, MEP1B, MFAP3L, MGAT5B, MIA, MICAL1,
MID1, MIDN, MINK1, MKI67, MKRN2OS, MLLT1, MLLT3, MMAB, MMP8, MOG, MOGAT2, MON1B, MOSPD3, MSANTD1, MTA1, MTFP1, MTMR3, MTUS1, MUC1, MUC13, MUSTN1, MYBL2, MYL9, MYOM1, MYOZ1,
NARS2, NCAM2, NCAN, NCAPH2, NCDN, NDRG1, NDST4, NEK11, NF1, NFATC2, NFE2L1, NFKBIL1, NGLY1, NICN1, NKAPL, NKX2-5, NKX6-2, NLGN1, NMNAT2, NNMT, NOD2, NOL6, NOS1, NOTUM, NOXA1,
NPAS3, NPEPL1, NPFFR1, NPRL3, NRDC, NRG3, NRGN, NRN1L, NSA2, NSD1, NSUN5, NSUN6, NTMT1, NTRK2, NUGGC, NUP214, OIT3, OLAH, OOSP1, OOSP3, P2RY4, PABIR1, PACSIN3, PARG, PARS2,
PCBD1, PCDH8, PCDH9, PCIF1, PCSK4, PCSK9, PDE4B, PDE4DIP, PDE6C, PDGFRB, PDK2, PDZD4, PDZK1, PECAM1, PEX2, PEX5, PFKP, PFN2, PGAP2, PGK1, PGPEP1L, PGS1, PHF14, PHF21A, PHLDA2,
PHOX2B, PHRF1, PIEZO1, PIGO, PIK3C2G, PIM1, PIN1, PIP4K2B, PKD1L2, PKHD1L1, PKN2, PLA1A, PLA2G2F, PLCD3, PLD6, PLEK, PLEKHM3, PLOD2, PLXNA4, PMCH, PMM2, PODXL, POLR1A, POLR2A, POLR2C,
POLR3H, POPDC2, POU2F1, PPFIA1, PPIL2, PPP1R10, PPP1R12C, PPP1R16B, PPP1R9B, PPP2R1A, PPP6R1, PRB1, PRDX6, PREPL, PRKCE, PRODH2, PROKR1, PRR15, PRR22, PRR5L, PRRC2A, PRRG3, PRSS38, PSMG4, PTGER2,
PTGS2, PTOV1, PTPN14, PTPN2, PTPRCAP, PTPRD, PTPRN, PUS10, PXN, R3HDM4, RAB11FIP3, RAB26, RAB27B, RAB39B, RAB4B, RABEP1, RABGGTA, RAD51B, RAD54L2, RASAL1, RASEF, RB1, RBFOX2, RBMS3, RBP2,
RBP4, RBPJ, RBPMS, RCAN2, REEP2, REEP6, RERE, REXO1, REXO2, RHAG, RHBDL1, RHPN1, RMI1, RNF111, RNF123, RNF212, ROCK2, ROS1, RP1L1, RPAP2, RPL17, RPL18A, RPL27A, RPTOR, RPUSD1,
RRP1, RRP1B, RS1, RXFP2, RXRA, RYR1, SACS, SAP30L, SARS2, SCAF1, SCAMP3, SCRIB, SCT, SDCBP2, SEC61A1, SEMA3B, SEMA6B, SEMA6D, SERPINA7, SERPINB13, SERPINF2, SESN2, SETD1A, SETD3, SETD5,
SFMBT2, SFN, SFSWAP, SH2D1A, SH3GLB1, SH3GLB2, SH3RF1, SHROOM2, SIRT6, SLBP, SLC12A4, SLC13A4, SLC14A2, SLC15A3, SLC16A13, SLC17A4, SLC17A8, SLC17A9, SLC1A6, SLC1A7, SLC20A1, SLC22A17, SLC22A4, SLC23A3, SLC24A2,
SLC25A22, SLC25A23, SLC25A25, SLC25A29, SLC25A33, SLC28A3, SLC29A2, SLC2A13, SLC39A13, SLC44A3, SLC5A8, SLC6A14, SLC6A2, SLC75A1, SLC7A9, SLC8A1, SLCO3A1, SLIT1, SLTM, SMCO2, SMG1, SMG5, SMTNL2, SNAPIN, SNRPA1,
SNX33, SOAT2, SOWAHB, SOX13, SP6, SPAG16, SPI1, SPIB, SPICE1, SPINK6, SPINK8, SPMAP2, SPOCK2, SPON2, SPP2, SPPL2C, SPRED3, SPRN, SPRY1, SPRY4, SPSB3, SPTB, SRGAP3, SSBP2, SSBP4,
SSR4, STAP2, STAT3, STAT5A, STON2, STRA8, STRADA, STX16, STX19, STX3, STYXL1, SUMF1, SVEP1, SYNM, SYTL2, TACC1, TADA3, TAF9, TBC1D22B, TBC1D25, TBCC, TBKBP1, TBX21, TBX4, TCERG1,
TCF21, TCF7L2, TCN1, TCP11, TCTN3, TDH, TELO2, TET2, TFAP2A, TFCP2L1, TFPT, THY1, TIGD3, TIMP1, TIMP3, TKTL2, TM4SF5, TM6SF1, TM7SF2, TM9SF3, TMBIM1, TMC6, TMCO4, TMEM116, TMEM125,
TMEM132E, TMEM151B, TMEM170B, TMEM196, TMEM200A, TMEM253, TMEM259, TMEM63C, TMEM98, TMOD4, TMSB15A, TMUB1, TNFRSF9, TNNT3, TNP1, TNPO2, TNRC6A, TOM1, TOMM20, TOP3B, TOR2A, TP53, TPRKB, TPT1, TRAF3,
TRAF3IP3, TRAIP, TRO, TRPM1, TRPM5, TRPM6, TRPM8, TRPT1, TSC22D4, TSKS, TSLIG3C, TSPAN13, TSPAN6, TTBK1, TTC39C, TTLL13, TXNDC2, TYMS, TYSND1, UBALD1, UBALD2, UBAP2L, UBE2B, UBE2I, UBE2J1,
UBE2S, UCK1, UPF1, UPK3B, URB1, UROC1, USF1, USP19, USP26, USP42, USP48, UST, VARS2, VASH1, VASN, VGLL3, VIL1, VPS72, VWA1, WBP2NL, WDR33, WDR62, WDR82, WFIKKN2, WNT10A,
WNT10B, WNT3, WRAP53, XCL1, XKR7, XPC, YIF1B, YIPF7, ZBTB17, ZBTB32, ZBTB43, ZC2HC1C, ZC3H8, ZFP92, ZKSCAN1, ZNF106, ZNF445, ZP3, ZSCAN10, ZSCAN20, ZZEF1
